Organism: Homo sapiens
Source: Gene Ontology annotations
Aspect: molecular function
Evidence codes: EXP inferred from experiment; IBA biological aspect of ancestor; IDA direct assay; IEA electronic annotation; IMP mutant phenotype

Genes annotated directly (1):
- GLCE (glucuronic acid epimerase): enables, IDA PMID:15853773; IMP PMID:20118238; EXP PMID:22528493; IDA PMID:30872481; 2 more

GO term: heparosan-N-sulfate-glucuronate 5-epimerase activity
Catalysis of the reaction: (heparosan-N-sulfate)(n) = (heparan-N-sulfate)(n). Converts D-glucosyluronate residues to L-iduronate residues.
Identifier: GO:0047464
Synonyms: heparosan-N-sulphate-glucuronate 5-epimerase activity
Parent terms: is a racemase and epimerase activity, acting on carbohydrates and derivatives
